Organism: Canis lupus familiaris
Source: Gene Ontology annotations
Aspect: cellular component
Evidence codes: IBA biological aspect of ancestor; IEA electronic annotation

Genes annotated directly (2):
- CYLC1 (cylicin 1): is active in, IBA | located in, IEA
- SPACA3 (sperm acrosome associated 3): located in, IEA

GO term: acrosomal matrix
A structural framework, or 'dense core' at the interior of an acrosome. May regulate the distribution of hydrolases within the acrosome and their release during the acrosome reaction.
Identifier: GO:0043159
Parent terms: is a cellular anatomical structure; part of acrosomal vesicle; part of vacuole
